Compounds and their targets, DGIdb
Organism: Homo sapiens

[3H]N-METHYL-AZ10419369: HTR1B (agonist; GuideToPharmacology)
[11C]AZ10419369: HTR1B (agonist; GuideToPharmacology)
L-772,405: HTR1B (agonist; GuideToPharmacology); HTR1A (agonist; GuideToPharmacology); HTR1D (inhibitor; GuideToPharmacology)
CP-122288: HTR1B (agonist; GuideToPharmacology); HTR1D (agonist; GuideToPharmacology)
ALNIDITAN: HTR1B (agonist; GuideToPharmacology); HTR1D (agonist; GuideToPharmacology)
[3H]SUMATRIPTAN: HTR1B (agonist; GuideToPharmacology); HTR1D (agonist; GuideToPharmacology)
LYSERGOL: HTR1B (agonist; GuideToPharmacology); HTR1E (agonist; GuideToPharmacology); HTR1D (agonist; GuideToPharmacology)
ALMOTRIPTAN: HTR1B (agonist; GuideToPharmacology, TEND, TdgClinicalTrial); HTR1D (agonist; GuideToPharmacology, TEND, TTD, TdgClinicalTrial)
ELZASONAN HYDROCHLORIDE: HTR1B (inhibitor; ChEMBL); HTR1D (inhibitor; ChEMBL)
SB236057: HTR1B (inhibitor; GuideToPharmacology)
(R)-FLUROCARAZOLOL: HTR1B (inhibitor; GuideToPharmacology); HTR1A (inhibitor; GuideToPharmacology)
[3H]GR 125,743: HTR1B (inhibitor; GuideToPharmacology); HTR1D (inhibitor; GuideToPharmacology)
SB 649915: HTR1B (inhibitor; GuideToPharmacology); HTR1D (inhibitor; GuideToPharmacology); HTR1A (inhibitor; GuideToPharmacology)
5-HT-MODULINE: HTR1B (modulator; GuideToPharmacology); HTR1D (modulator; GuideToPharmacology)
SB-744185: HTR1D (DTC)
TONABERSAT: HTR1D (TTD, TdgClinicalTrial)
NXN-188: HTR1D (TTD, TdgClinicalTrial); HTR1B (TTD, TdgClinicalTrial); NOS1 (TTD, TdgClinicalTrial)
FROVATRIPTAN SUCCINATE: HTR1D (agonist; ChEMBL); HTR1B (agonist; ChEMBL)
ALMOTRIPTAN MALATE: HTR1D (agonist; ChEMBL); HTR1B (agonist; ChEMBL); HTR1F (agonist; ChEMBL)
LYSERGIC ACID: HTR1D (agonist; GuideToPharmacology)
[3H]ELETRIPTAN: HTR1D (agonist; GuideToPharmacology); HTR1B (agonist; GuideToPharmacology)
AVITRIPTAN: HTR1D (agonist; GuideToPharmacology); HTR1B (agonist; GuideToPharmacology)
CYANOPINDOLOL: HTR1D (inhibitor; GuideToPharmacology); ADRB1 (inhibitor; GuideToPharmacology)
(+)-WAY 100135: HTR1D (inhibitor; GuideToPharmacology); HTR1B (inhibitor; GuideToPharmacology)
5-FLUOROTRYPTAMINE: HTR1E (agonist; GuideToPharmacology)
5-BODMT: HTR1E (agonist; GuideToPharmacology); HTR1F (agonist; GuideToPharmacology)
[3H]5-HT: HTR1E (agonist; GuideToPharmacology); HTR7 (agonist; GuideToPharmacology); HTR1D (agonist; GuideToPharmacology)
LASMIDITAN SUCCINATE: HTR1F (agonist; ChEMBL)
LASMIDITAN: HTR1F (agonist; ChEMBL, GuideToPharmacology, TTD, TdgClinicalTrial)
[3H]LY334370: HTR1F (agonist; GuideToPharmacology, TTD); HTR1A (agonist; GuideToPharmacology)
Pyrazole derivative 69: HTR2A (TTD)
Pyrazole derivative 70: HTR2A (TTD)
Pyrazole derivative 71: HTR2A (TTD)
Diarylamine and arylheteroarylamine pyrazole derivative 3: HTR2A (TTD)
PMID26609882-Compound-34: HTR2A (TTD)
PMID26609882-Compound-36: HTR2A (TTD)
Pyrazole derivative 73: HTR2A (TTD)
Benzoyl-piperidine derivative 1: HTR2A (TTD)
Benzoyl-piperidine derivative 2: HTR2A (TTD)
Diarylamine and arylheteroarylamine pyrazole derivative 1: HTR2A (TTD)
